Disease: immunodeficiency 47
Species: Rattus norvegicus
Database: Rat Genome Database disease ontology annotations
Description: A primary immunodeficiency disease characterized by liver dysfunction, recurrent bacterial infections, hypogammaglobulinemia, and defective glycosylation of serum proteins that has material basis in hemizygous mutation in the ATP6AP1 gene on chromosome Xq28.
Identifier: DOID:0112002
Synonyms: ATP6AP1-RELATED DISORDER; CDG2S; CDG IIs; CDGIIs; congenital disorder of glycosylation, type IIs; IMD47
Parent terms: is a congenital disorder of glycosylation type II; is a X-linked recessive disease; is a primary immunodeficiency disease
Evidence codes: ISO sequence orthology

Genes annotated directly (1):
- Atp6ap1 (ATPase H+ transporting accessory protein 1): ISO from OMIM; ISO from ClinVar PMID:25741868
